GO term: carboxypeptidase activity
Species: Pseudomonas aeruginosa PAO1
Database: Gene Ontology annotations
Description: Catalysis of the hydrolysis of a single C-terminal amino acid residue from a polypeptide chain.
Identifier: GO:0004180
Parent terms: is a exopeptidase activity
Child terms with annotated genes: metallocarboxypeptidase activity (2); serine-type carboxypeptidase activity (12); muramoyltetrapeptide carboxypeptidase activity (1)
Aspect: molecular function
Evidence codes: IBA biological aspect of ancestor; IEA electronic annotation; ISS sequence or structural similarity

Genes annotated directly (5):
- cpg2 (glutamate carboxypeptidase): enables, ISS PMID:12176387
- dacC (D-ala-D-ala-carboxypeptidase): enables, IEA
- PA0732 (hypothetical protein): enables, IEA
- PA2854 (hypothetical protein): enables, IEA
- PA3756 (hypothetical protein): enables, IBA; IEA

Further genes annotated to more specific terms (11):
- ponA (penicillin-binding protein 1A)
- PA2831 (hypothetical protein)
- PA5198 (LD-carboxypeptidase)
- PA3054 (hypothetical protein)
- PA1797 (hypothetical protein)
- mrcB (penicillin-binding protein 1B)
- pbpA (penicillin-binding protein 2)
- PA3047 (D-alanyl-D-alanine carboxypeptidase)
- pbpG (D-alanyl-D-alanine endopeptidase)
- pbpC (penicillin-binding protein 3A)
- ftsI (penicillin-binding protein 3)
